Transcription factor: Ebf2 (early B cell factor 2) (part 2 of 5)
Species: Mus musculus
Database: UniBind robust binding sites
Method: ChIP-seq peaks with a well-placed motif match, within 1000 bases of a transcription start site; from most of the collection's experiments

Genes with a site, most supported first, continued:
Atg10, Arhgef28, Tnpo1, ENSMUSG00000103545, Gm29502, Srek1, Rab3c, ENSMUSG00000086201, Mier3, Fst, Gm47040, Mocs2, Nnt, ENSMUSG00000116207, Nim1k, ENSMUSG00000114369, Rpl15, Nkiras1, Nid2, Mrps16, Usp54, ENSMUSG00000099966, Ndst2, Adk, Dusp29,
C130012C08Rik, Mustn1, Nt5dc2, Ogdhl, Gm25498, Syt15, Bmpr1a, Gm49024, ENSMUSG00000089901, Gm49123, Mapk1ip1l, ENSMUSG00000114977, Ktn1, ENSMUSG00000021846, Gm49076, Sall2, Traj28, Traj27, Bcl2l2, Gm20521, Psme1, Cbln3, Zmym5, 2410022M11Rik, Zdhhc20,
Rcbtb1, Spryd7, Defb42, Ctsb, Hmbox1, Ints9, Ephx2, 4930438E09Rik, ENSMUSG00000114446, Fndc3a, Rb1, Sucla2, Tsc22d1, Zfp957, Kbtbd6, Gm41231, Lmo7, ENSMUSG00000053821, Ndfip2, Gpr180, Mbnl2, Rap2a, ENSMUSG00000085133, Gm5089, Gm22031,
ENSMUSG00000087221, Rpl37, Prkaa1, Nadk2, ENSMUSG00000115151, Mir7212, Osr2, Ubr5, Gm24751, Gm18092, Gm25093, Gm26684, Mtbp, Mrpl13, Zhx2, ENSMUSG00000097493, Lratd2, Ccn4, Gpr20, Mafa, Gfus, Nrbp2, BC024139, Grina, Adck5,
Slc39a4, Lrrc14, Recql4, Mb, Gm36738, Lgals2, Kdelr3, Cbx6, Npcd, Atf4, Rps19bp1, Adsl, Pacsin2, Rtl6, Tbc1d22a, Cpt1b, Rabl2, Cpne8, Yaf2, Slc48a1, Cacnb3, Wnt10b, Gm49437, ENSMUSG00000116506, Tuba1c,
Kcnh3, Tmt1a, Tmt1a2, Methig1, Slc4a8, Smim41, Pcbp2, ENSMUSG00000052414, Atf7, Atp5mc2, Calcoco1, Naa60, Gm20695, Coro7, Gm15835, Alg1, Tekt5, Socs1, Snx29, Rrn3, 2610318N02Rik, Med15, Slc25a1, Mir6366, Gnb1l,
Rtl10, Eif4a2, Tmem44, Senp5, Rnf168, Ubxn7, Heg1, Sec22a, Slc15a2, Hcls1, Pla1a, Igsf11, 4932412D23Rik, Gm9968, Phldb2, Alcam, Nxpe3, Filip1l, Usp25, Map3k7cl, Tiam1, Eva1c, Itsn1, Cryzl1, Mrps6,
Slc5a3, Gm49711, Hlcs, Vps26c, Ets2, Ripk4, Serac1, Gtf2h5, Dact2, Gm34510, 4933401D09Rik, Zfp948, ENSMUSG00000117488, Atp6v0c, Zfp598, Msrb1, Hagh, Fahd1, Telo2, Antkmt, Rab11fip3, Nme4, Mrpl28, Fam234a, Dusp1,
Gm17218, Itpr3, Anks1, Fkbp5, Stk38, ENSMUSG00000067575, Gm26885, Tbc1d22b, Tmem217, Tmem217b, Gm28052, Mdga1, Gm50019, Glo1, Abcg1, Slc37a1, ENSMUSG00000118295, Pknox1, ENSMUSG00000093323, Pdxk-ps, Akap8, Tapbp, Gm19412, Pfdn6, Wdr46,
Gpsm3, Neu1, Ddah2, H2-Q7, Cchcr1, Tcf19, 2410017I17Rik, Zfp57, Dlk2, Abcc10, Ppp2r5d, Ccnd3, Foxp4, ENSMUSG00000084755, Sh3gl1, Chaf1a, Uhrf1, Catsperd, Lonp1, Ndufa11, Vmac, Clpp, Nudt12, Twsg1, Mtcl1,
Gm49937, Ptprm, Gm49910, Togaram2, Lclat1, Yipf4, Ltbp1, Eif2ak2, Cebpz, Ndufaf7, Prkce, 2010106C02Rik, Ttc7, Cul2, Bambi, Jcad, Gm53018, Zfp521, Gm29992, Gm50097, Garem1, Dtna, Mapre2, Mocos, Sap130,
ENSMUSG00000097413, Fam53c, Kdm3b, Ube2d2a, Cxxc5, Tmco6, ENSMUSG00000065145, BC037039, Gm38182, Gm29994, Lars1, Sncaip, Phax, Aldh7a1, Marchf3, Csnk1a1, Mir145a, ENSMUSG00000097324, Gm50128, Gm50143, Mppe1, Impa2, Psmg2, Cep76, Ptpn2,
Seh1l, Gm26910, ENSMUSG00000117891, Tcf4, Ark2n, ENSMUSG00000056682, Kcng2, D330025C20Rik, Nfatc1, Zfp407, Gal, Kmt5b, Chka, Aldh3b3, Pitpnm1, Clcf1, Kdm2a, Rbm14, Gm21992, Rin1, Sf3b2, Gm50203, Drap1, AI837181, Ehbp1l1,
Fam89b, Rasgrp2, Prdx5, Trmt112, Fkbp2, Rcor2, Slc3a2, Gm25855, Gm25894, ENSMUSG00000108414, Gm50343, Fads2, Tmem132a, Or10v1, Vps13a, ENSMUSG00000046388, Rfk, Gda, Mamdc2, Zng1, Ak3, Jak2, Rln1, Uhrf2, Prkg1,
Pcgf5, Hoga1, Loxl4, Gm50323, Ldb1, Slc68a1, Trim8, Pcgf6, Gsto2, Gm30381, Gm36339, ENSMUSG00000097636, Mir6715, Gm50100, Grk5, Msantd7, Hspa14, Optn, ENSMUSG00000062319, Atp5f1c, Kin, Itih5, ENSMUSG00000099246, Rsu1, Gm13270,
Stam, Stamos, ENSMUSG00000086340, Lhx3, Snhg7os, Surf6, AA645442, Slc27a4, Cercam, ENSMUSG00000039798, Odf2, Pkn3, ENSMUSG00000075416, Tor1b, Usp20, Ncs1, Tor2a, Lrsam1, Rpl12, ENSMUSG00000085087, Gm13537, Fbxw2, Ggta1, Qtman, ENSMUSG00000098367,
ENSMUSG00000099117, Rbm43, Wdsub1, Gm37964, Gorasp2, Gm26558, Pdk1, Gpr155, ENSMUSG00000087176, Nfe2l2, E030042O20Rik, Ift70b, P2rx3, Nr1h3, Slc35c1, Tspan18, Api5, Traf6, Caprin1, A930018P22Rik, Cstf3, Rcn1, Fibin, Lpcat4, Scg5,
Gpr176, Ino80, Chp1, Exd1, Gm25857, B2m, Dtwd1, Fam227b, Sppl2a, Ap4e1, Gm14011, Tmem87b, Sirpa, Idh3b, Vps16, Pced1a, Dnaaf9, Pank2, Adra1d, Crls1, Gm14104, Ism1, ENSMUSG00000085071, Tasp1, Napb,
Srxn1, ENSMUSG00000079001, Dnmt3b, E2f1, Phf20, Samhd1, Rpn2, Mroh8, Src, Bpi, Chd6, Gm45447, Sgk2, Fitm2, ENSMUSG00000053353, Zmynd8, ENSMUSG00000085274, Arfgef2, Stau1, Slc9a8, Rnf114, Ube2v1, Ptpn1, Adnp, Tfap2c,
Lsm14b, Adrm1, Mrgbp, Zfp512b, Tpd52, Chmp4c, Snx16, Gm38151, Gm43834, Gm43672, Tnik, Gm37652, Gpr160, Mir7009, Ccna2, Bltp1, Jade1, Rab33b, Gm38160, Dclk1, Nbea, Erich6, Mme, Shox2, B3galnt1,
Trim2, Fbxw7, Rps3a1, Gm37933, Lrba, Etv3, Pear1, Mettl25b, Isg20l2, Slc25a44, Lmna, Syt11, Ash1l, Dap3, Krtcap2, Trim46, Slc50a1, Rab13, Crtc2, Slc27a3, Pi4kb, Gabpb2, Gm16740, Prune1, Prpf3,
Gm26594, Ca14, Anp32e, Txnip, Pias3, Rnf115, Polr3c, Chd1l, Gm43075, ENSMUSG00000105245, Slc22a15, Tspan2, Tspan2os, Sike1, Gm15471, Magi3, Gm29560, Cttnbp2nl, Ampd2, Tmem167b, Gpsm2, Eeig2, Ntng1, Prmt6, Col11a1,
Gm42928, Gm42929, Abcd3, Gclm, Bcar3, Synpo2, Prss12, ENSMUSG00000105784, Camk2d, ENSMUSG00000097031, Nfkb1, Gbp7, Rpl9-ps8, ENSMUSG00000097183, Ssx2ip, Zzz3, Ak5, Virma, Faxc, Fbxl4, Gm11915, Cnr1, Nfx1, Enho, Dnajb5,
Ccdc107, Glipr2, Alg2, Sec61b, Svep1, Mup21, Wdr31, Bspry, Pole3, 4933430I17Rik, Rgs3, Cdk5rap2, Kdm4c, ENSMUSG00000085482, Gm11266, Acer2, Cdkn2a, Gm12609, Cyp2j9, ENSMUSG00000048747, Gm12746, Glis1, ENSMUSG00000092723, 4930407G08Rik, Orc1,
Prpf38a, Osbpl9, Efcab14, Mob3c, Mknk1, Lrrc41, Uqcrh, ENSMUSG00000028698, Tesk2, Btbd19, Frg2f1, Ctps1, Cited4, Fhl3, Dnali1, Oscp1, Eva1b, Mnmip1, Thrap3, Smim12, ENSMUSG00000087575, Sync, Hdac1, Ccdc28b, Txlna,
Khdrbs1, Spocd1, Nkain1, Epb41, ENSMUSG00000070717, Rcc1, Eya3, Map3k6, Rps6ka1, Fam110d, Tmem50a, Clic4, Hspg2, Rap1gap, Alpl, Ddost, ENSMUSG00000103366, Gm13074, Gm29367, Lzic, Nmnat1, Camta1, Icmt, Gm16008, Cdk6,
Krit1, Ankib1, Steap1, Sri, Tmem243, Cd36, Gm43566, Cdk5, Abcf2, Gm19088, Galntl5, Kmt2c, Tmem214, Abhd1, Yes1, ENSMUSG00000107277, Gm2420, Fgfr3, Tnip2, Nop14, Grk4, Lrpap1, Plk-ps1, Gm43860, Gm42858,
Rab28, Cpeb2, Gm43184, Gm43183, Lap3, Lcorl, ENSMUSG00000105459, 5033403H07Rik, Tbc1d1, Rfc1, Smim14, Gm43552, ENSMUSG00000107195, Ube2k, Slc30a9, ENSMUSG00000085363, Ociad1, Dcun1d4, Snora26, Dancr, Gm43416, ENSMUSG00000106900, Gm19583, Gm28865, Hopx,
ENSMUSG00000087541, Dck, Cdkl2, Cnot6l, Sec31a, Gpat3, Cds1, ENSMUSG00000095133, Zfp326, Dgkq, Idua, Gtpbp6, Pole, Pxmp2, Gm42596, Galnt9, Ulk1, Cryba4, Ube3b, Trpv4, ENSMUSG00000107054, ENSMUSG00000107353, Vsig10, ENSMUSG00000072688, Gm5563,
Naa25, Acad12, Hvcn1, Fam216a, Gpn3, Aacs, Nipsnap2, Tmem248, Galnt17, Auts2, Gm42989, Cldn4, Abhd11, Gm43372, ENSMUSG00000088188, ENSMUSG00000090873, Epo, Pcolce, Lrch4, Gpr146, Mad1l1, Grifin, Lfng, Gm43703, Gm43037,
Zkscan5, Zfp655, Pomp, Mtus2, N4bp2l2, Gng11, Lep, Klhdc10, Gm14532, Cald1, Trim24, Ift56, Ubn2, Tbxas1, Hipk2, Epha1, Krabd3, Gm16630, Repin1, Gm44965, Tmem176a, Tmem176b, Pals2, Osbpl3, Creb5,
Plekha8, Gng12, ENSMUSG00000053442, Rpl34-ps1, Immt, Gm44771, Capg, Pole4, Vax2, Vax2os, ENSMUSG00000098848, Nagk, Add2, Aak1, 2610306M01Rik, Gm44414, Cfap92, Gata2, Gm44207, Zxdc, Nr2c2, Lrig1, ENSMUSG00000107989, Emc3, Fancd2,
Irak2, Hrh1, Zfp422, Gm44154, Hnrnpf, Gm44124, ENSMUSG00000108096, Gm15856, C1rl, Lpcat3, Mlf2, ENSMUSG00000030337, Mir8113, Tspan9, Gabarapl1, ENSMUSG00000097675, Lrp6, Crebl2, Aebp2, ENSMUSG00000087204, Tmtc1, Zfp28, Zfp128, Bbc3, Gm45510,
Ppp1r13l, Zfp114, ENSMUSG00000108360, Zfp428, Zfp574, Dedd2, 4732471J01Rik, ENSMUSG00000108415, Fbl, ENSMUSG00000109015, Timm50, Zfp382, Alkbh6, ENSMUSG00000109049, Gm45094, Rhpn2, Dpy19l3, AI987944, Gm17102, Zfp976, Zfp719, 1700008O03Rik, Emc10, Garin5a, Ptov1,
Rcn3, Gm45669, Fcgrt, Snord35b, Slc6a21, Trpm4, Gys1, Ruvbl2, ENSMUSG00000110357, Lmtk3, Tmem143, Syngr4, Gm44936, Magel2, E030018B13Rik, Chsy1, Mef2a, Rgma, Gm44758, Klhl25, Polg, ENSMUSG00000108599, Cib1, Gdpgp1, Iqgap1,
Gm44919, Zfand6, 2610206C17Rik, Folh1, Crebzf, Nars2, C230038L03Rik, Gab2, Gm44507, Lrrc32, Thap12, ENSMUSG00000086477, Mrpl48, Fchsd2, ENSMUSG00000110239, Stim1, Tmem9b, 4930431P19Rik, ENSMUSG00000073867, Bmal1, ENSMUSG00000030664, ENSMUSG00000108650, Smg1, 4930583K01Rik, Gm45236,
Gde1, Vwa3a, Gm44661, Ubfd1, Ears2, Slc5a11, Rabep2, Tufm, Gm57854, Sez6l2, Asphd1, Gm44729, Zfp764l1, Zfp668, Zfp646, Bag3, 2310057M21Rik, Eef1akmt2, Ppp2r2d, Mapk1ip1, Or13s1-ps1, Tollip, Ifitm10, Tnni2, ENSMUSG00000076944,
Mrgpre, Mrgprf, Arhgef18, Retn, ENSMUSG00000109056, Gm45076, B930025P03Rik, 3930402G23Rik, Col4a1, Col4a2, Tdrp, Fgfr1, Lsm1, Bag4, Kcnu1, ENSMUSG00000109603, Mak16, Ubxn8, Gm9951, Mfhas1, G630064G18Rik, Vps37a, Cnot7, Sorbs2, Lrp2bp,
Ankrd37, Tenm3, Vegfc, Sap30, 4930512H18Rik, Tma16, Zfp964, Gatad2a, Borcs8, Rfxank, ENSMUSG00000079033, Tmem161a, Gm45546, Map1s, Myo9b, Haus8, Nr2f6, Large1, Slc10a7, Lsm6, Pkn1, Adgrl1, Brme1, Cc2d1a, Zfp423,
Adcy7, Chd9, Gm30606, Mt2, Gm45774, Mt1, Gm15889, Katnb1, Elmo3, Fhod1, Kctd19, Lrrc36, Thap11, Pla2g15, Slc7a6, Sntb2, Ist1, St3gal2, Fa2h, Zfp1, Bcar1, Gabarapl2, Gm26537, ENSMUSG00000104484, ENSMUSG00000097812,
Piezo1, Cdt1, Ankrd11, Dpep1, Tsnax, Irf2bp2, Pard3, Kbtbd3, Aasdhppt, Cep57, Olfm2, Bbs9, Bmper, Gm48717, Msantd2, Gm21915, Usp2, Mcam, ENSMUSG00000060380, Gm24166, Cep164, Nnmt, Zw10, ENSMUSG00000105991, 4930550C14Rik,
Dmxl2, Psma4, AY074887, Fbxo22, Hmg20a, Peak1, Neil1, Cox5a, Fam219b, Loxl1, Uaca, Fem1b, Cln6, Pias1, Smad3, Rab11a, Dennd4a, Ints14, Spg21, Herc1, Aph1b, Tcf12, Gm47789, Cilk1, Eef1a1,
Sh3bgrl2, Ttk, Gm48832, ENSMUSG00000102406, ENSMUSG00000065346, ENSMUSG00000100825, Gk5, ENSMUSG00000056418, Rnf7, Spsb4, ENSMUSG00000085168, Uba5, Acad11, Ackr4, Gm47000, Abhd14b, Abhd14a, Parp3, Gm37612, Cdc25a, Dhx30, Smarcc1, Cmtm7, Cmtm8, Gm31410,
ENSMUSG00000097240, Mir26a-1, Xylb, Gm47320, Scn5a, Csrnp1, ENSMUSG00000111639, Gm17020, Ppp2r3d, Dynlt3, Nyx, Jade3, Araf, Elk1, Steep1, Ube2a, Prr32, Elf4, Mospd1, Bcap31, Abcd1, Irak1, Mir5132, Plxna3, Gm14808,
Cstf2, Armcx3, Mid2, Apex2, Maged2, Mbtps2, Sh3kbp1, Pdha1, S100g, Pcmtd1, Sgk3, Prex2, Tram1, Ube2w, Efhc1, Kcnq5, ENSMUSG00000102766, Ogfrl1, Zfp451, Dst, Ptpn18, Arid5a, Ankrd23, Sema4c, Tmem131,
Mrps9, Gm23126, ENSMUSG00000041878, AI597479, Fhl2, Tex30, Gulp1, Slc40a1, Gm28320, Gm37535, Myo1b, Stat4, ENSMUSG00000100007, Inpp1, Ormdl1, Pms1, Gm28778, Sf3b1, Boll, Aox2, Flacc1, Gm37737, Gm973, Nrp2, ENSMUSG00000086836,
ENSMUSG00000102140, Plekhm3, Pikfyve, Rpe, Fn1, Apol7d, ENSMUSG00000093843, Marchf4, Smarcal1, Arpc2, Catip, Ttll4, Ankzf1, Atg9a, Tuba4a, Sgpp2, Farsb, Fam124b, Dock10, Gm36999, Sphkap, Cab39, Snora75, Pde6d, Prss56,
Agap1, Gm28199, Rnpepl1, 5033417F24Rik, Sned1, Stk25, Gm28536, Gin1, Ppip5k2, Rnf152, ENSMUSG00000100247, Mir3473f, Mir6346, Inhbb, ENSMUSG00000101224, Tmem37, Ccdc93, Mgat5, Dars1, Cd55, ENSMUSG00000085526, Ikbke, Srgap2, Slc45a3, Gm29103,
Ren1, Btg2, Phlda3, Gm37759, Kif21b, Gm15850, Inava, Camsap2, Zfp281, Platr23, Gm26979, Gm28556, Rgs2, Tpr, Odr4, ENSMUSG00000096851, Colgalt2, Shcbp1l, Rgs8, Gm25336, Ier5, Xpr1, Tor1aip1, Gm38113, Fam20b,
ENSMUSG00000049881, Rasal2, Gm38039, Dnm3, ENSMUSG00000066752, Fmo2, Sft2d2, Pou2f1, Gm26665, Ildr2, Uck2, ENSMUSG00000102909, ENSMUSG00000095752, Ddr2, Olfml2b, Mpz, Sdhc, Usf1, F11r, Casq1, Pigm, Igsf9, 4933439K11Rik, Ifi204, Ifi211,
Or10aa3, Akt3, Gm37280, ENSMUSG00000099303, Smyd3, Coq8a, Acbd3, Gm38293, Degs1, Susd4, Disp1, Dusp10, 1700056E22Rik, Mtarc1, Kcnk2, ENSMUSG00000104507, Rps6kc1, ENSMUSG00000103964, ENSMUSG00000103114, Lpgat1, Gm15867, Cd34, Fbxo5, Pcmt1, Gm48728,
Shprh, B230208H11Rik, Plagl1, Phactr2, Adgrg6, ENSMUSG00000111888, Gm18942, Tnfaip3, Map3k5, ENSMUSG00000111447, ENSMUSG00000092051, Sgk1, ENSMUSG00000097012, Taar2, Stx7, ENSMUSG00000089048, Gm9767, Tmem200a, Gm48159, Cenpw, Ncoa7, Rnf217, Calhm6, Hdac2, Gtf3c6,
ENSMUSG00000065870, Snord3a, Amd1, Gm8948, Cd164, 5730435O14Rik, Sec63, Gm47857, Prdm1, Popdc3, Gm15934, Nus1, Cep85l, Gm47641, P4ha1, ENSMUSG00000091184, Anapc16, Ascc1, Tbata, Lrrc20, Gm28447, Ddx50, Slc25a16, ENSMUSG00000088674, Herc4,
ENSMUSG00000045391, Lrrtm3, Reep3, Cabcoco1, Ccdc6, Slc16a9, Gm48025, Bicc1, Ddt, Chchd10, Zfp280b, Col6a2, Gm49325, Cfap410, Agpat3, ENSMUSG00000112641, Syde1, ENSMUSG00000112021, Shc2, Gm47163, Tpgs1, Palm, Plppr3, Arid3a, Abca7,
Stk11, Cirbp, Mbd3, Tcf3, ENSMUSG00000089228, Abhd17a, Gm29093, Gadd45b, Gng7, Matk, Pip5k1c, Hmg20b, Smim24, Gm16104, Mir1191b, Ncln, Gna11, Tle6, Zfp873, BC024063, Hcfc2, Txnrd1, Chst11, ENSMUSG00000112084, Washc4,
1500009L16Rik, Ckap4, Rfx4, Fhl4, Tmem263, Abtb3, Pah, Nup37, Parpbp, Sycp3, Cdk17, Hal, Gm48126, Nr2c1, Ndufa12, Cradd, 2310039L15Rik, Btg1, Mir3966, Mgat4c, Gm18040, Lin7a, Osbpl8, ENSMUSG00000112430, Trhde,
ENSMUSG00000084865, Tspan8, Mdm2, Grip1, ENSMUSG00000112539, ENSMUSG00000111926, Gm35696, Xpot, Gm48878, Tafa2, Slc16a7, Gm47862, Gm30539, Tsfm, B4galnt1, Rbms2, Spryd4, Pan2, Smarcc2, Erbb3, Rps26, Rab5b, Gm47093, Dnajc14, Cd63,
ENSMUSG00000107400, Gm12592, Slc35e4, Pes1, Sf3a1, Ccdc157, Lif, Ascc2, Gas2l1, Emid1, Gm25142, Ogdh, Purb, Fbxo48, Eldr, Pno1, Dnaaf10, C1d, Lgalsl, ENSMUSG00000093168, Otx1, Gm12094, Sptbn1, Asb3, Erlec1,
Cpeb4, Mpg, Gm12111, Gm12127, Mat2b, Gm12148, Pwwp2a, Lsm11, Mir8100, Mgat1, Mapk9, Sqstm1, Gm26542, Septin8, Gm12214, Mir7671, ENSMUSG00000082380, Fnip1, Hint1, ENSMUSG00000082180, Anxa6, Gm2a, Sap30l, Irgm2, Btnl10,
Iba57, Nlrp3, ENSMUSG00000085551, Med9, Med9os, Mir6921, Atpaf2, Alkbh5, Tmem11, Aldh3a2, Slc47a2, Rnf112, B9d1, ENSMUSG00000060808, Epn2, ENSMUSG00000081340, ENSMUSG00000085170, Mmgt2, Elac2, 2310065F04Rik, Myh13, Gas7, C78197, Ntn1, Myh10,
Naa38, Kdm6bos, Wrap53, Sox15, Tmem102, Tmem95, Rnasek, Derl2, Mis12, Aipl1, Pitpnm3, Slc13a5, ENSMUSG00000086951, Ggt6, Mybbp1a, Emc6, Rflnb, Vps53, Abr, Blmh, Flot2, Mir7653, Sarm1, Ift20, Tnfaip1,
Rab11fip4os2, Suz12, 5730455P16Rik, ENSMUSG00000109297, Ccl2, ENSMUSG00000082726, Rasl10b, Mmp28, Heatr6, Dusp14, Ggnbp2, Bcas3os2, Ska2, Prr11, Mtmr4, Mrps23, Scpep1, Pctp, Mmd, Ankrd40cl, Luc7l3, Ankrd40, Ppp1r9b, ENSMUSG00000082981, ENSMUSG00000078706,
Snx11, Cbx1, Nfe2l1, Prr15l, Pnpo, Mrpl45, Cisd3, Erbb2, Rara, Gjd3, Gm12347, P3h4, Cnp, Gm44544, Kat2a, Cntnap1, Vps25, ENSMUSG00000085594, Dusp3, Cfap97d1, Hdac5, Mir8101, Atxn7l3, Bloodlinc, Grn,
Fam171a2, Arhgap27, Plekhm1, Gm11640, Tanc2, Limd2, Bptf, Gm11712, Rgs9, Gna13, Gm11696, Prkar1a, Fam20a, Mtnap1, Vcf1, Sumo2, Gga3, Mrps7, Mif4gd, Caskin2, Smim5, Wbp2, Trim47, Trim65, Mrpl38,
Acox1, Ten1, Prcd, ENSMUSG00000098792, Jmjd6, Mettl23, Mgat5b, ENSMUSG00000086306, ENSMUSG00000085548, Gm11752, Cep131, Slc38a10, ENSMUSG00000085636, Hgs, Arl16, Slc25a10, Mcrip1, ENSMUSG00000102881, Npb, ENSMUSG00000053613, Gps1, Rfng, Gm11773, Cybc1, Fn3k,
Dtnb, Efr3b, Dnajc27, Adcy3, Fkbp1b, Klhl29, 2810032G03Rik, Ldah, ENSMUSG00000112694, Gm48076, Laptm4a, Rdh14, Gm48088, Kcns3, 9530020I12Rik, Smc6, Gen1, Cyria, Odc1, Grhl1, Id2, Rps7, Gm48080, Pxdn, Prkar2b,
Nampt, F730043M19Rik, Crppa, ENSMUSG00000091007, Etv1, Dock4, Zfp277, Lrrn3, ENSMUSG00000113420, Gm48543, Nova1, Hectd1, ENSMUSG00000064663, Gm10465, Psma6, Gm22973, Mdga2, Klhdc2, Gm18113, Gm3086, Sav1, Dact1, ENSMUSG00000113278, 4930404H11Rik, Gpr135,
Dhrs7, Snapc1, Gm11042, ENSMUSG00000113031, Rab15, Fut8, ENSMUSG00000112150, Gm48226, Rdh12, Srsf5, ENSMUSG00000112880, Smoc1, Zfyve1, Rbm25, Mideas, Syndig1l, Flvcr2, Gpatch2l, Lrrc74a, Gstz1, Pomt2, Tshr, Cep128, Flrt2, Gm47116,
Gm26839, Kcnk13, Psmc1, Gm10433, Gm10432, Ttc7b, Rps6ka5, Gm2614, Gm48771, Lgmn, Itpk1, Ubr7, Gm20604, Gon7, Gm28051, Ddx24, Ppp4r4, Serpina1f, Clmn, Ccnk, Setd3, Hhipl1, Gm47980, ENSMUSG00000098709, Gm27528,
ENSMUSG00000113193, ENSMUSG00000113605, Gm26912, ENSMUSG00000091498, Atp5mj, Adss1, ENSMUSG00000103898, Tex22, Tedc1, Sp4, Itgb8, Gm48838, Gm48890, Zmynd11, Mtr, Lgals8, Edaradd, Ggps1, Arid4b, ENSMUSG00000097806, Mplkip, Sugct, Epdr1, Zscan12, ENSMUSG00000082396,
H2bc6, ENSMUSG00000080741, Gmnn, BC005537, Acot13, Tdp2, D130043K22Rik, Serpinb6a, Slc22a23, Pxdc1, Gm15908, ENSMUSG00000114329, ENSMUSG00000114525, Gm48188, Adtrp, ENSMUSG00000100071, Gfod1, Gm47683, Cap2, ENSMUSG00000114752, Fam8a1, Fam120a, Card19, Ecm2, ENSMUSG00000025867,
Uimc1, Dbn1, Dok3, B230219D22Rik, Fbxl21, ENSMUSG00000098328, Naa35, Gm46419, Platr25, ENSMUSG00000096098, Gm47603, Ercc6l2, Habp4, 1810034E14Rik, Prxl2c, Ctsl, Uqcrb, Ramacl, 9430065F17Rik, Med10, Ice1, Irx2, ENSMUSG00000093587, Slc12a7, Trip13,
Brd9, Zfp72, Erap1, Pcsk1, Rhobtb3, Arsk, Skic3, Mctp1, ENSMUSG00000114639, Arrdc3, ENSMUSG00000089827, Msh3, Zfyve16, Homer1, Scamp1, Gm48287, Pde8b, Hmgcr, Enc1, Lncenc1, Gm34388, ENSMUSG00000092116, Mccc2, Pik3r1, ENSMUSG00000114730,
Elovl7, Mir1904, Ccno, ENSMUSG00000089785, Gm47743, Nr1d2, Kcnk16, Anxa7, Zswim8, Kat6b, Vdac2, Gm37590, Gm47920, Mir3075, Ppif, Il17rd, Tasor, Gm18398, Wnt5a, ENSMUSG00000097002, Gm48004, Gm48005, Stimate, Itih4, Dnah1,
Gm49217, Capn7, Gm49270, Ankrd28, Galnt15, Gm23946, ENSMUSG00000115523, Mapk8, Sncg, Gpr15lg, Prxl2a, Gm49081, Txndc16, Gpr137c, Styx, ENSMUSG00000115410, Mir378c, Gm49303, Gm49310, Gm49120, Naa30, Parp2, Rpph1, Tep1, Gm26782,
Rnase11, Gm49256, Tox4, Rab2b, Mettl3, Traj16, Mrpl52, Ppp1r3e, Dcaf11, ENSMUSG00000053588, Gjb2, Gm8971, Gm26440, Gm20430, Sap18, Mir3077, Ska3, Mrpl57, Mtmr6, ENSMUSG00000101797, ENSMUSG00000097997, ENSMUSG00000098626, Gm5463, Gm20111, Adra1a,
Ppp2r2a, Ebf2, ENSMUSG00000093744, 1700120O09Rik, Chmp7, Slc39a14, Phyhip, Rcbtb2, Lpar6, Itm2b, Slc25a30, Dgkh, Wbp4, Elf1, Tdrd3, Pcdh9, Klf5, Cln5, Gm6145, Gm27198, ENSMUSG00000077661, Dzip1, Ipo5, Pcca, Ggact,
4930594M22Rik, Fgf14, Ghr, Oxct1, C7, ENSMUSG00000115132, Lifr, Cplane1, Tars1, Npr3, Gm5144, Zfr, Mtmr12, Drosha, 6030458C11Rik, Myo10, Retreg1, ENSMUSG00000115543, Trio, Gm19883, Ropn1l, Gm49208, Cct5, Atpsckmt, Sema5a,
Snhg18, Gm32618, Sdc2, Mtdh, Matn2, BC048602, Spag1, Gm49312, Gm45924, Baalc, Cthrc1, Tmem74, Sybu, Has2os, Tbc1d31, Sack1a, Atad2, Ntaq1, Fbxo32, Gm15943, Mtss1, Gm49497, Gm37947, ENSMUSG00000098595, Efr3a,
ENSMUSG00000116289, ENSMUSG00000093387, Khdrbs3, Col22a1, ENSMUSG00000115693, Dennd3, Arc, Jrk, Ly6e, Gm28117, Zfp41, Puf60, Eppk1, Smpd5, Sharpin, Maf1, Mroh1, Gm17271, Rbfox2, Foxred2, Kctd17, Il2rb, Mfng, Cdc42ep1, Lgals1,
Dnal4, Mief1, Grap2, L3mbtl2, Rangap1, Aco2, Phf5a, Polr3h, Smim45, Smdt1, Naga, Nfam1, Serhl, Parvg, Prr5, Arhgap8, Gm20556, 5031439G07Rik, Ribc2, Smc1b, Ppara, Cdpf1, ENSMUSG00000089680, Dennd6b, Ncaph2,
Lmf2, Slc2a13, Lrrk2, Ano6, ENSMUSG00000097643, Scaf11, Slc38a1, Pced1b, Amigo2, Senp1, ENSMUSG00000097150, Tuba1b, 4930578M01Rik, Spats2, Cers5, Dip2b, Atf1, Tfcp2, Smagp, Acvrl1, Acvr1b, AU021063, Tamalin, A330009N23Rik, Nr4a1,
Gm35853, Eif4b, Rarg, Prr13, Mir688, Zfp385a, Zfp597, Srl, Glis2, Hmox2, Cdip1, Nudt16l1, Gm16861, Rogdi, Emp2, Top3b, Ppm1f, Thap7, Gm49785, ENSMUSG00000116936, Scarf2, B3gnt5, Vwa5b2, Gm49748, Eif4g1,
Magef1, Senp2, Rfc4, ENSMUSG00000116733, P3h2, Il1rap, Mb21d2, ENSMUSG00000101888, Lrrc15, Fam43a, Gm49705, Meltf, Pigx, Cep19, Bex6, Pcyt1a, Lrch3, Zfp148, Umps, Gm15829, Kalrn, Hacd2, ENSMUSG00000116840, Ildr1, Stxbp5l,
Rabl3, Lrrc58, Gsk3b, Arhgap31, B4galt4, Drd3, Ccdc191, Qtrt2, Mir3081, Rmp64, Gm15638, Gm49771, Nit2, Arl13b, Gm49621, Zfp654, Chmp2b, Vgll3, Mir99ahg, ENSMUSG00000102562, Jam2, Gm10791, Gm38477, Hunk, ENSMUSG00000116582,
Synj1, Ifnar2, Mir6367, Son, Gart, Donson, Gm10785, Smim11, Clic6, ENSMUSG00000097139, 1810053B23Rik, Dop1b, Morc3, ENSMUSG00000116927, Brwd1, ENSMUSG00000117289, Hmgn1, Scaf8, Gm21926, Gm26622, Snx9, ENSMUSG00000023809, Mpc1, Sft2d1, 4930506C21Rik,
Gm49987, Prr18, Qki, Gm49959, Sod2, ENSMUSG00000085705, Thbs2, Prdm9, Prss22, Tedc2, Ccnf, Rnps1, D330041H03Rik, E4f1, Pgp, Igfals, Nme3, Tmem204, Ube2i, Prss34, Mettl26, Rab40c, Pigq, Gm50274, Ergic1,
Kifc5b, Smim29, ENSMUSG00000116884, Gm49802, Zfp523, ENSMUSG00000117171, Srpk1, ENSMUSG00000117007, Trp53cor1, Rab44, Ppil1, Gm50068, Gm50016, ENSMUSG00000117786, Gm50249, Ndufv3, Gm50455, Sik1, Hsf2bp, Rrp1b, Angptl4, ENSMUSG00000092602, Cd320, Rps18, Vps52,
Slc39a7, Rxrb, Gm20427, Gm50336, H2-DMb2, Ppt2, Gm20460, C2, Abhd16a, D17H6S53E, Gm20522, H2-Q4, ENSMUSG00000079505, Gtf2h4, ENSMUSG00000086867, ENSMUSG00000087443, Gnl1, Prr3, H2-T24, H2-T23, Gm20530, ENSMUSG00000106106, ENSMUSG00000117011, Rcan2, Clic5,
Supt3, 1600014C23Rik, Rsph9, Zfp318, Dnph1, Bicral, Trerf1, Tomm6, Tomm6os, Treml1, Nfya, Oard1, Kat2b, Fem1a, Arrdc5, Safb2, Safb, Micos13, Mllt1, Alkbh7, Pja2, Rab31, Gm49871, Ankrd12, Ddx11,
1700016K05Rik, Epb41l3, ENSMUSG00000073374, Myl12b, Myl12a, Gm49909, Lpin2, Smchd1, Spdyaos, E330032C10Rik, Slc30a6, Rasgrp3, Srsf7, Ttc39d, Cdkl4, Map4k3, ENSMUSG00000054957, Rpl21-ps7, ENSMUSG00000117393, Zfp36l2, Dync2li1, Gm49969, Ppm1b, 1110020A21Rik, Socs5,
Gm28676, Fbxo11, Ppp1r21, Crem, Gm6225, Svil, Zfp438, Gm50065, Greb1l, Esco1, Kctd1, ENSMUSG00000086287, Tpgs2, AW554918, Slc25a46, ENSMUSG00000092124, Ammecr1l, ENSMUSG00000091561, Stard4, Srp19, ENSMUSG00000118358, C330008A17Rik, Nrg2, Ndufa2, Ik,
Pcdhac1, Pcdh12, Rnf14, Gm23205, Kctd16, Fem1c, Sema6a, ENSMUSG00000086600, Srfbp1, Lmnb1, Megf10, Slc12a2, Slc27a6, Minar2, Ndst1, Rps14, Ppargc1b, Gm46637, Lncbate10, Bvht, ENSMUSG00000102778, Gm50220, Gm50118, Cep192, 4930549G23Rik,
ENSMUSG00000088144, Ctif, Zbtb7c, Hdhd2, Pard6g, Naa12, Txnl4a, Gm30889, Gm50311, Gm50314, Cyb5a, Gm45871, Mrpl21, Ighmbp2, Aldh3b1, Aldh3b2, Ndufv1, Tmem134, Aip, Coro1b, ENSMUSG00000097233, Tbc1d10c, Gm50230, Ppp1ca, Gm50251,
ENSMUSG00000117873, Grk2, Rce1, Rbm4b, Dpp3, Peli3, Slc29a2, Cd248, Cnih2, Kat5, Gm50315, Gm16538, Slc25a45, Sac3d1, Ehd1, Gm14963, Gpr137, Bad, Flrt1, Otub1, Bscl2, Lrrn4cl, Ganab, B3gat3, Gm50321,
Myrf, Ms4a4d, Osbp, Or5a21, Gcnt1, Rorb, Trpm3, Apba1, 1700048O14Rik, Plpp6, Atad1, Rnls, Fas, Ch25h, Ifit3b, Gm47735, Tnks2, Hhex, Myof, Rbp4, Fra10ac1, Hells, Sorbs1, Tctn3, Lcor,
Gm23113, Avpi1, Lzts2, Tlx1os, Pprc1, Cnnm2, Taf5, Calhm2, Sfr1, ENSMUSG00000092966, Itprip, 1700054A03Rik, Dusp5, Adra2a, Acsl5, Zdhhc6, Vti1a, Tcf7l2, Habp2, Dclre1a, Nhlrc2, Hspa12a, Rab11fip2, ENSMUSG00000091378, Cacul1,
ENSMUSG00000092655, Prdx3, Zfp950, Suv39h2, Frmd4a, Bend7, Sephs1, Phyh, Camk1d, Upf2, ENSMUSG00000087485, Ankrd16, Fbh1, Itga8, Trdmt1, Arl5b, Nsun6, Plxdc2, Mir7655, Commd3, Gm13346, Cacna1b, Arrdc1, Zmynd19, Gm53031,
Tmem210, Uap1l1, Bmyc, Tmem250, Surf4, Stkld1, Adamtsl2, Fam163b, Dbhos, Brd3, Gm25541, Gm13421, Gbgt1, Gtf3c5, Gfi1b, Gm13385, Ntng2, Prrt1b, Set, Dolpp1, Ier5l, Ntmt1, Ass1, Qrfp, Pomt1,
ENSMUSG00000086216, Mir3154, Mir199b, Dnm1, Slc25a25, Slc2a8, Pbx3, Rabepk, Rab14, Gsn, Nek6, Gm13474, Wdr38, ENSMUSG00000085755, Zeb2os, Acvr2a, Lypd6, Kcnj3, ENSMUSG00000087181, Pla2r1, Grb14, Cobll1, ENSMUSG00000086881, Lrp2, Fastkd1,
Hat1, ENSMUSG00000088066, ENSMUSG00000064263, Atf2, Hoxd8, Agps, Prkra, Cwc22, Ube2e3, Pde1a, Dnajc10, Dusp19, Zfp804a, Zdhhc5, Clp1, Ssrp1, Ptpmt1, ENSMUSG00000091037, Slc39a13, Ddb2, Arhgap1, ENSMUSG00000087018, Mir7222, Chst1, 4631405J19Rik,
Prdm11, Lrrc4c, Ldlrad3, Gm13872, Lmo2, Platr14, Pin1rt1, Arl14ep, Gm13914, ENSMUSG00000096764, Fmn1, Gm13967, Eif2ak4, Inafm2, Disp2, Gchfr, Rhov, Vps18, Oip5os1, Mga, Ubr1, Tmem62, ENSMUSG00000105465, Pdia3, Catsper2,
Ell3, Serf2, Spg11, Shf, Spata5l1, Myef2, Dut, Secisbp2l, Usp8, Trpm7, Kcnip3, Slc20a1, Gm56350, Snrpb, Ptpra, Cenpb, Gm39938, Lamr1-ps1, Prnp, Prn, Gm14052, Gpcpd1, Fermt1, Dstn, Rrbp1,
Gm5535, Snx5, Mgme1, ENSMUSG00000081450, Kat14, Pet117, Sec23b, Gm14093, Gm11759, Gm11763, Ralgapa2, Syndig1, Gm14142, Scrt2, H13, Dusp15, Pdrg1, ENSMUSG00000079000, 2310005A03Rik, Acss2, Gm17581, Ergic3, 6430550D23Rik, Rab5if, 5430405H02Rik,
Gm14220, Gm826, Ttpal, Ctsa, Neurl2, Pltp, Pcif1, Cd40, Zfp334, Slc13a3, Sulf2, Gm11468, ENSMUSG00000087684, Zfp64, Zfp217, Dok5, Fam209, Rab22a, Ppp4r1l-ps, Cdh4, Osbpl2, Slco4a1, Arfgap1, Helz2, Dnajc5,
Uckl1, Hey1, Pag1, Ca13, ENSMUSG00000103293, Gm37136, Phc3, Pik3ca, Ttc14, Mccc1os, Cetn4, Bbs12, Gm43439, Fgf2, Afg2a, Nudt6, Spry1, Gm42922, Intu, Hspa4l, Larp1b, Pgrmc2, Ndufc1, Gm38034, Gm20750,
Exosc8, Alg5, Spart, Gm42607, Rnf13, Med12l, Gm43570, Slc33a1, Kcnab1, Ssr3, ENSMUSG00000048916, Lekr1, Ppm1l, Bche, Gm37685, Gm37256, Rapgef2, 6430573P05Rik, Pdgfc, Ctso, Gm26771, Tmem131l, Sh3d19, Insrr, Iqgap3,
Mir7011, Gm37584, Khdc4, Gm43714, Rit1, ENSMUSG00000097004, Tpm3, Slc39a1, Snx27, Cdc42se1, Mllt11, Gm4349, Plekho1, Otud7b, Ankrd34a, Pex11b, Gm42957, Gm43463, Trim33, Dclre1b, Ap4b1, Gm43064, Phtf1, Phtf1os, ENSMUSG00000105944,
Gm12524, Gm12525, Celsr2, Wdr47, Gm43097, Gm43749, Olfm3, Cdc14a, Plppr4, Ptbp2, Arhgap29, ENSMUSG00000057359, Mir760, ENSMUSG00000105057, Mettl14, Snora24, ENSMUSG00000104960, Gm43006, Gm16958, Alpk1, Ap1ar, Gm43653, Pitx2, Gm42628, Gm43072,
Rpl34, Gm42997, Hadh, Cyp2u1, ENSMUSG00000097761, Tet2, Gm42567, Slc39a8, ENSMUSG00000065906, Gm43088, Lamtor3, Gm43689, Gm19708, Eif4e, Mir1956, Pdlim5, Bcl10, Spata1, Gng5, Rpf1, Prkacb, Gm42949, Ptgfr, Gm43618, ENSMUSG00000105698,
Asb17os, ENSMUSG00000102322, Zranb2, ENSMUSG00000105834, Tmem68, Tgs1, Lyn, Cfap418, ENSMUSG00000106355, Runx1t1, Necab1, Nbn, Ripk2, Parail, Wwp1, Nkain3, Coq3, Mms22l, Klhl32, Epha7, Bach2, Rragd, Akirin2, ENSMUSG00000088338, Gm25581,
Tzmp1, Topors, Aqp7, Rpp25l, Stoml2, Rmrp, Or13j1, Clta, Gne, Frmpd1, Tdrd7, Ncbp1, Tstd2, Rnf20, Slc44a1, Gm25687, ENSMUSG00000087077, Rad23b, Epb41l4b, Lpar1, Susd1, Slc31a2, Slc31a1, Fkbp15, Col27a1,
Whrn, Tmem268, Gm5860, Gm11264, ENSMUSG00000096801, ENSMUSG00000087592, Psip1, Bnc2, Cntln, Plin2, Usp1, Atg4c, ENSMUSG00000104479, Alg6, Ak4, Pde4b, Sgip1, Dynlt5, Slc35d1, Acot11, Czib, Scp2, Gpx7, Cc2d1b, Gm12743
